# CASQ1

Organism: Homo sapiens
Source: miEAA, miRTarBase mature

microRNAs (3):
- hsa-miR-19b-3p
- hsa-miR-26b-5p
- hsa-miR-335-5p
